proton transmembrane transport
Schizosaccharomyces pombe, Gene Ontology annotations

The directed movement of a proton across a membrane.

Identifier: GO:1902600
Synonyms: hydrogen ion transmembrane transport; hydrogen transmembrane transport
Parent terms: is a monoatomic cation transmembrane transport
Child terms with annotated genes: proton export across plasma membrane (4)
Aspect: biological process
Evidence codes: IBA biological aspect of ancestor; IC inferred by curator; IEA electronic annotation; IMP mutant phenotype; ISO sequence orthology; TAS traceable author statement

Genes annotated directly (6):
- vma3 (V-type ATPase V0 subunit c (proteolipid subunit)): involved in, IEA; ISO
- vma8 (V-type ATPase V1 subunit D): involved in, IC
- vph1 (V-type ATPase V0 subunit a): involved in, IC; IEA; IBA
- nhe1 (plasma membrane/prospore membrane sodium ion/proton antiporter Nhe1/Sod2): involved in, IMP PMID:9094438; IEA; IBA
- gdt2 (GDT1-like protein): involved in, TAS PMID:27075443
- gdt1 (GDT1-like protein): involved in, TAS PMID:27075443

Genes annotated directly: involved in, IEA (42):
SPOM_SPCC18.02, atp7, qcr2, sst1, vcx1, ght8, cta3, atp2, kha1, atp6, cox13, rip1, cob1, atp18, ght2, vht1, qcr6, cox6, qcr10, cox12, cox1, cox3, cox8, tim11, cox9,
ght4, ght3, cyt1, ght1, qcr7, cox5, atp8, atp4, atp20, ght5, cox4, cox7, SPOM_SPAC1B3.15C, atp1, atp9, cox2, ght6

Genes annotated directly: involved in, IBA (4):
pma1 pma2 SPOM_SPAC23H3.12C SPOM_SPAC2F3.18C

Genes annotated directly: involved in, IEA; IBA (5):
sod22, vma1, vma2, vma4, vma9

Genes annotated directly: involved in, IC; IEA (8):
- vma5 (V-type ATPase V1 subunit C)
- vma6 (V-type ATPase V0 subunit d)
- vma13 (V-type ATPase V1 subunit H)
- vma11 (V-type ATPase V0 proteolipid subunit vma11)
- SPOM_SPAC15A10.06 (CPA1 sodium ion/proton antiporter)
- vma16 (V-type ATPase V0 subunit c'')
- vma10 (V-type ATPase V1 domain subunit G)
- vma7 (V-type ATPase V1 subunit F)

Complexes and other annotated entities (2):
- Mitochondrial respiratory chain complex III: involved in, IEA
- Mitochondrial respiratory chain complex IV: involved in, IEA
